# mmu-miR-692

Organism: Mus musculus
Source: Enrichr library miRTarBase 2017
Set type: experimentally supported targets of a microRNA
Resource: http://mirtarbase.mbc.nctu.edu.tw/

Genes (110):
Adam19, Adamts17, Alx4, Anln, Arhgef2, Arid3a, Ash1l, Asic1, Bdp1, Bnc2, C11ORF54, C1ORF216, C8ORF34, Ca10, Cabp5, Calcrl, Ccnd1, Cd300lf, Cd53, Cdadc1, Cdc27, Clec4a2, Clic4, Crispld1, Cry2,
Cyria, Dhh, Dip2b, Dkk2, Dmrta2, Dsg1a, Dsg2, Elavl3, Elovl6, Ermap, F9, Fmnl2, Fnip1, Frmd3, Frrs1, Fut4, Gabpb1, Galnt13, Gbp6, Gdi1, Gpr158, Grpr, H2bc7, Hhex, Higd1a,
Il21, Sco1, Lhx5, Lhx9, Lsm11, Lzts3, Magt1, Maoa, Mcmdc2, Mex3c, Mideas, Mmp14, Mpv17, Myo18b, Myo1c, Myrip, Nat14, Nav2, Nhlrc2, Nptx1, Ntm, Pappa, Phactr1, Pirt, Plekha2,
Plxnb1, Pou4f1, Ppp6r1, Prkag3, Prkcb, Prlr, Rab11fip3, Rad23a, Rad54l2, Rassf3, Rgs7bp, Satb1, Scfd2, Scyl3, Sema3e, Sgms1, Sik3, Gda, Slc35a1, Slc7a10, Slc7a13, Slco2a1, Spock2, Steap2, Stx17,
Styx, Tbx22, Terf1, Tmem8b, Tnrc6c, Usp22, Zfp689, Zkscan1, ZNF253, ZNF839
